Proximal Tubule Epithelial Cell Segment 1, kidney
Homo sapiens, Human Reference Atlas ASCT+B tables

Located in: proximal convoluted tubule segment 1
Organ: kidney
References: PMID:31249312, PMCID:PMC6597610; https://doi.org/10.1038/s41467-019-10861-2; https://doi.org/10.1172/jci.insight.133267; PMID:31689386; https://doi.org/10.1016/j.devcel.2019.10.005

Gene markers (6):
SLC5A2, SLC22A8, SLC34A1, SLC5A12, PRODH2, SLC22A6
